Set: Protein phosphatase 4 complex
Species: Homo sapiens
Database: Enrichr library Jensen COMPARTMENTS
Set type: proteins located in a subcellular compartment
Resource: http://compartments.jensenlab.org/

Genes (55):
ACACA, ADARB1, ADD3, ATM, ATR, BRSK1, CCAR2, CCDC6, CDK1, CHEK2, CIMAP2, CLCA1, CRTC2, CUL7, DDX20, DUSP4, FBXW8, FEN1, GEMIN2, GEMIN4, H2AX, HAP1, HMOX2, HNRNPU, IRS4,
LCMT1, MAF1, MAP2K1, MAP2K7, MAP4K1, MAPK8, MEI1, MLST8, MYO5C, NCOA4, NDEL1, PATZ1, PEA15, PLK1, PPME1, PPP2CA, PPP4C, PPP4R1, PPP4R2, PPP4R3A, PPP4R3B, PPP6C, PTPA, SLC12A3, SMAD5,
STK24, STK39, TIPRL, VRK1, WNK4
